Disease: Hyperaldosteronism
Species: Homo sapiens
Database: Comparative Toxicogenomics Database
Identifier: MESH:D006929

Marker or mechanism genes (6):
- ATP1A1 (ATPase Na+/K+ transporting subunit alpha 1): PMID 23416519
- ATP2B3 (ATPase plasma membrane Ca2+ transporting 3): PMID 23416519
- CACNA1D (calcium voltage-gated channel subunit alpha1 D): PMID 23913001
- CLCN2 (chloride voltage-gated channel 2): PMID 29403012
- CYP11B1 (cytochrome P450 family 11 subfamily B member 1): PMID 11085685
- CYP11B2 (cytochrome P450 family 11 subfamily B member 2): PMID 11085685
